Kinase: FLT3 (fms related receptor tyrosine kinase 3)
Organism: Homo sapiens
Source: KEA3, STRING.bind library
Content: physical partners from STRING

Interacting proteins (49):
- ENTHD1 (ENTH domain containing 1)
- HSP90AB1 (heat shock protein 90 alpha family class B member 1)
- SHC2 (SHC adaptor protein 2)
- PTPRQ (protein tyrosine phosphatase receptor type Q)
- KLB (klotho beta)
- SH3BP2 (SH3 domain binding protein 2)
- EPN2 (epsin 2)
- GAB1 (GRB2 associated binding protein 1)
- SHC4 (SHC adaptor protein 4)
- PIM1 (Pim-1 proto-oncogene, serine/threonine kinase)
- RPS27A (ribosomal protein S27a)
- PTPRJ (protein tyrosine phosphatase receptor type J)
- NRP1 (neuropilin 1)
- LRRK2 (leucine rich repeat kinase 2)
- FIZ1 (FLT3 interacting zinc finger 1)
- CBLC (Cbl proto-oncogene C)
- ANOS1 (anosmin 1)
- VEGFC (vascular endothelial growth factor C)
- PLCG1 (phospholipase C gamma 1)
- PLCG2 (phospholipase C gamma 2)
- PIK3CB (phosphatidylinositol-4,5-bisphosphate 3-kinase catalytic subunit beta)
- FLRT3 (fibronectin leucine rich transmembrane protein 3)
- VEGFA (vascular endothelial growth factor A)
- PDGFA (platelet derived growth factor subunit A)
- VEGFD (vascular endothelial growth factor D)
- KL (klotho)
- SOS1 (SOS Ras/Rac guanine nucleotide exchange factor 1)
- LCTL (lactase like)
- CBLB (Cbl proto-oncogene B)
- GRAPL (GRB2 related adaptor protein like)
- GRAP2 (GRB2 related adaptor protein 2)
- HSP90AA1 (heat shock protein 90 alpha family class A member 1)
- GAB2 (GRB2 associated binding protein 2)
- FLT3LG (fms related receptor tyrosine kinase 3 ligand)
- LCT (lactase)
- AXL (AXL receptor tyrosine kinase)
- LRRK1 (leucine rich repeat kinase 1)
- PIK3R1 (phosphoinositide-3-kinase regulatory subunit 1)
- NCK2 (NCK adaptor protein 2)
- GRB2 (growth factor receptor bound protein 2)
- GRAP (GRB2 related adaptor protein)
- NCK1 (NCK adaptor protein 1)
- PDGFB (platelet derived growth factor subunit B)
- EPN1 (epsin 1)
- DOCK2 (dedicator of cytokinesis 2)
- CBL (Cbl proto-oncogene)
- SHC3 (SHC adaptor protein 3)
- EPN3 (epsin 3)
- SHC1 (SHC adaptor protein 1)
